Organism: Homo sapiens
Source: ChEA3 tissue library, liver
Content: genes co-expressed with the factor in samples of this tissue

Co-expressed genes (300):
ITGBL1 ZNF532 CTTNBP2NL BICC1 ITPRIPL2 CACNA1C SSPN THBS2 RHOQ MAML2 SMURF1 RASAL2 APP DOCK1 CTNND1 PRICKLE2 KIF13B YAP1 NAV2 TJP1 PTPRG SBF2 SUSD6 GPC4 ANKRD6
BHLHE41 RASSF8 DYRK2 SMAD5 DLGAP4 PHF21A KLF7 AEBP1 MINDY2 PCGF3 SULF1 RUSC2 FBXW11 CAMSAP2 PKHD1 MAP9 DNAAF9 PMEPA1 FNDC3B DGKH RBPMS CREB5 ZEB1 FGF7 IGFBP7
CDH6 NALCN SNCAIP EIF2AK3 SPIRE1 XYLT1 RP11-758I14.3 TMF1 ITGAV TANC2 TMEM87A ARHGEF17 WDFY3 AKAP13 MMP24 WWTR1 PRICKLE1 LPP NOTCH3 INHBA CCN4 AKAP11 NRP1 PHC2 TLR2
COMP PTPRK LMCD1 FGD6 ISLR ARHGAP21 LAMA2 AKT3 PLA2R1 NCK2 PHLDB1 THSD7A TMED7-TICAM2 LARP6 KLHL5 IL6ST GFPT2 SPTY2D1 RAB11FIP2 ANTXR1 DYNC1LI2 GCC2 IGFBP5 PFKFB3 FGF14
DNAJB5 ADPRHL1 HIPK3 IDS VEGFA RAB11FIP5 ADAM12 NEO1 IL6 TCTN2 KLHL42 GTF2I ETV3L VEZT ATF7 OSMR FUT4 SPAG9 NOTCH2 DCDC2 ZNF322 FGFR2 COL10A1 AC068279.3 GTF2IP4
ATP1A1 BICD1 PRDM4 SH3RF1 ARHGEF19 SAMD8 AFF4 DDIT4L BCLAF3 FHOD3 PPP2R3A HK2 GRIN2A DCN MMP2 MYRF POSTN PPFIA1 NCKAP1 HECTD2 HSD3BP5 MAP3K1 USP53 CLMP C1QTNF7
NPAS2 COL4A3 CSNK1G1 TNS1 ABL2 SELENON CPM TRPC1 EXOC6B UNC119B CLIC6 SNAP25 PACS1 FBXW8 GOLGA7B UNC5B SFRP4 FAM168A LRRC37BP1 FBXO32 YEATS2 BDKRB1 ROCK1 ANKIB1 PCNX1
DST FMNL3 SPRED1 CDYL2 TMEM260 P4HA3 SRPX2 BGN CLIP2 AAK1 KIAA0753 CABP1 RAB6A PRELP ATP13A3 PRRX1 LRRC49 RIC1 COL8A1 MMP14 RBMS2 ZFP90 CNTN4 TACC1 HSPA12A
NRG3 SATB2 ARMCX4 MICAL2 CHSY3 GOLGB1 MAGI2 KIF27 RAB40A BMPR2 ISLR2 ADAM10 CDH13 MPZL1 NF1 CYBRD1 FNDC1 RALGAPB VMP1 ADSS2 AGAP1 WWC1 OR5BA1P ACBD3 HTRA3
MNT STX6 JCAD FAM219A CDR2 MXRA7 MYADM ANOS1 GLDN LMOD1 HDAC7 RP11-1277A3.2 PDGFRA TIAM2 RIPOR1 RLF ARCN1 SPTBN1 BEND3P3 CSRNP2 TGFBI SPRY4 FMO2 RBAK ABR
SECISBP2L TNFAIP6 RP11-266K4.1 KDM3A RCN1 FILIP1 GARRE1 CDK14 PLEKHM3 SPTLC1 FGF1 TMEM200C EBAG9P1 CDH11 TNKS2 DZIP1L UHRF2P1 SMTN CTD-2104P17.1 PLEKHA1 ADAM17 CDC42EP3 ZNF605 GCNT4 DUSP5
ZNF415 PRKG1 UBE2Q2 KIRREL1 ZFP28 RGP1 CLOCK PAWR NAV1 DNMBP LRP2BP HNF1B SH3PXD2B ZBTB45P1 TASOR2 SOX4 SPIN1 ADAMTS2 GPAA1P1 FMNL2 GJA1 ZNF608 ARHGEF25 RP11-166B2.1 SH3GLB1

Transcription factor: GLIS3 (GLIS family zinc finger 3)
